# MRPL47

Organism: Homo sapiens
Source: Enrichr library BioPlex 2017
Set type: proteins that physically interact with the named protein or belong to its complex
Resource: http://bioplex.hms.harvard.edu/

Genes (56):
GADD45GIP1, MALSU1, MRM3, MRPL1, MRPL10, MRPL11, MRPL12, MRPL13, MRPL14, MRPL15, MRPL16, MRPL17, MRPL18, MRPL19, MRPL2, MRPL20, MRPL21, MRPL22, MRPL23, MRPL24, MRPL27, MRPL28, MRPL3, MRPL30, MRPL32,
MRPL33, MRPL34, MRPL35, MRPL37, MRPL38, MRPL39, MRPL4, MRPL40, MRPL41, MRPL42, MRPL43, MRPL44, MRPL45, MRPL46, MRPL48, MRPL49, MRPL50, MRPL51, MRPL55, MRPL57, MRPL58, MRPL9, MRPS18A, MRPS30, PDGFB,
RPL13, RPL18, RPL26L1, RPS8, ZNF324B, ZNF331
